Organism: Mus musculus
Source: Gene Ontology annotations
Aspect: biological process
Evidence codes: IBA biological aspect of ancestor; IDA direct assay; IEA electronic annotation; ISO sequence orthology; ISS sequence or structural similarity

Genes annotated directly (3):
- Dxo: involved in, IDA PMID:28283058; IDA PMID:32374864; IBA; ISO
- Nudt12 (nudix hydrolase 12): involved in, IDA PMID:31101919; IDA PMID:32432673; IEA; ISO
- Nudt16 (nudix hydrolase 16): involved in, ISS; ISO

GO term: NAD-cap decapping
Cleavage of the 5'-NAD-cap of an RNA. The NAD-cap is present at the 5'-end of some RNAs in both bacetria and eukaryotes. While it promotes RNA stability in bacteria, it promotes RNA decay in eukaryotes.
Identifier: GO:0110155
Parent terms: is a RNA decapping
